TG(22:1(13Z)/18:2(9Z,12Z)/18:3(6Z,9Z,12Z))
Homo sapiens, Harmonizome dataset HMDB Metabolites of Enzymes

Link: http://www.hmdb.ca/metabolites/HMDB51666
Set type: metabolite
Association: protein-metabolite associations by manual literature curation
Measurement: association by literature curation

Genes (34):
- PNLIP (pancreatic lipase)
- APOE (apolipoprotein E)
- CES1 (carboxylesterase 1)
- CPT2 (carnitine palmitoyltransferase 2)
- PNPLA3 (patatin like domain 3, 1-acylglycerol-3-phosphate O-acyltransferase)
- APOA4 (apolipoprotein A4)
- APOA1 (apolipoprotein A1)
- APOA5 (apolipoprotein A5)
- MTTP (microsomal triglyceride transfer protein)
- APOB (apolipoprotein B)
- MOGAT2 (monoacylglycerol O-acyltransferase 2)
- CETP (cholesteryl ester transfer protein)
- APOC3 (apolipoprotein C3)
- LIPG (lipase G, endothelial type)
- P4HB (prolyl 4-hydroxylase subunit beta)
- LIPE (lipase E, hormone sensitive type)
- LIPC (lipase C, hepatic type)
- SLC27A1 (solute carrier family 27 member 1)
- LIPA (lipase A, lysosomal acid type)
- CEL (carboxyl ester lipase)
- MOGAT1 (monoacylglycerol O-acyltransferase 1)
- DGAT1 (diacylglycerol O-acyltransferase 1)
- CD36 (CD36 molecule (CD36 blood group))
- MGLL (monoglyceride lipase)
- PNLIPRP2 (pancreatic lipase related protein 2 (gene/pseudogene))
- CPT1A (carnitine palmitoyltransferase 1A)
- PNPLA4 (patatin like domain 4, phospholipase and triacylglycerol lipase)
- PLB1 (phospholipase B1)
- MOGAT3 (monoacylglycerol O-acyltransferase 3)
- CPT1B (carnitine palmitoyltransferase 1B)
- DGAT2 (diacylglycerol O-acyltransferase 2)
- PNLIPRP1 (pancreatic lipase related protein 1)
- LIPF (lipase F, gastric type)
- LPL (lipoprotein lipase)
